Organism: Danio rerio
Source: ZFIN single-gene phenotypes, by affected structure or process
Aspect: zebrafish anatomy

Genes whose perturbation gives this phenotype (5):
- alkbh4 (alkB homolog 4, lysine demethylase): (actomyosin decreased width) alkbh4<tsu20/tsu20> ZDB-PUB-170920-7; (actomyosin structure organization decreased occurrence) alkbh4<tsu20/tsu20> ZDB-PUB-170920-7; (marginal blastomere shape) alkbh4<tsu20/tsu20> ZDB-PUB-170920-7
- atrn (attractin): (marginal blastomere shape) atrn<tsu22/tsu22> ZDB-PUB-170920-7; (actomyosin decreased width) atrn<tsu23/tsu23> ZDB-PUB-170920-7; (marginal blastomere shape) atrn<tsu23/tsu23> ZDB-PUB-170920-7; 3 more
- ctsba (cathepsin Ba): (actin cytoskeleton absent) ctsba<p24bdth/+> (TL) ZDB-PUB-160220-5; (actin cytoskeleton disorganized) ctsba<p24bdth/+> (TL) ZDB-PUB-160220-5; (actin cytoskeleton decreased amount) ctsba<p24bdth/+> (TL) ZDB-PUB-160220-5; 3 more
- mxtx2 (mix-type homeobox gene 2): (filamentous actin disorganized) WT + MO1-mxtx2 ZDB-PUB-071227-13; (microvillus decreased mass density) WT + MO1-mxtx2 ZDB-PUB-071227-13; (microvillus decreased length) WT + MO1-mxtx2 ZDB-PUB-071227-13
- satb2 (SATB homeobox 2): (immature) WT + MO1-satb2 ZDB-PUB-100910-29

Phenotype: external yolk syncytial layer
The portion of the YSL that is outside of the blastoderm margin during epiboly.
Identifier: ZFA:0000309
Synonyms: E-YSL
Parent terms: is a anatomical entity; is a portion of tissue; part of yolk syncytial layer
